Regulator: SNRPB (small nuclear ribonucleoprotein polypeptides B and B1)
Organism: Homo sapiens
Source: RegNetwork

Targets (29):
- PSMA3 (proteasome 20S subunit alpha 3)
- SNRPD1 (small nuclear ribonucleoprotein D1 polypeptide)
- SMN2 (survival of motor neuron 2, centromeric)
- STXBP2 (syntaxin binding protein 2)
- COIL (coilin)
- CD2BP2 (CD2 cytoplasmic tail binding protein 2)
- WBP4 (WW domain binding protein 4)
- PRMT5 (protein arginine methyltransferase 5)
- GEMIN4 (gem nuclear organelle associated protein 4)
- GEMIN6 (gem nuclear organelle associated protein 6)
- LSM11 (LSM11, U7 small nuclear RNA associated)
- ERG28 (ergosterol biosynthesis 28 homolog)
- GEMIN5 (gem nuclear organelle associated protein 5)
- SMN1 (survival of motor neuron 1, telomeric)
- CTDP1 (CTD phosphatase 1)
- STXBP3 (syntaxin binding protein 3)
- WDR77 (WD repeat domain 77)
- SNRPB (small nuclear ribonucleoprotein polypeptides B and B1)
- DDX20 (DEAD-box helicase 20)
- STRAP (serine/threonine kinase receptor associated protein)
- ASCC2 (activating signal cointegrator 1 complex subunit 2)
- GEMIN7 (gem nuclear organelle associated protein 7)
- SKIC2 (SKI2 subunit of superkiller complex)
- SMNDC1 (survival motor neuron domain containing 1)
- SNRPD3 (small nuclear ribonucleoprotein D3 polypeptide)
- TOP3B (DNA topoisomerase III beta)
- DHX9 (DExH-box helicase 9)
- CLNS1A (chloride nucleotide-sensitive channel 1A)
- GIGYF2 (GRB10 interacting GYF protein 2)
